Organism: Homo sapiens
Source: Harmonizome dataset DISEASES Text-mining Gene-Disease Association Evidence Scores
Set type: disease
Association: gene-disease associations from automated text-mining of biomedical literature
Measurement: association by text-mining

Genes (32):
FAM131B, ROBO1, MXD4, SCGN, KIAA1549, QKI, GFAP, SCRT1, TP53, APOD, NF1, CHEK2, PCNA, ENO1, MYB, AGO2, SYP, PPP1R12A, MLX, RBFOX3, MIB1, CDC42, ENO2, MIF, PTEN,
IDH1, NES, NF2, VEGFA, ITGA2, KDR, BCL2

Gene list: fibrillary astrocytoma
An astrocytoma that is characterized as a low grade astrocytoma and has_material_basis_in neoplastic astrocytes. (Human Disease Ontology, DOID_6726)
